Organism: Homo sapiens
Source: miEAA, GO Annotations indirect mature

microRNAs (20):
- hsa-miR-518f-3p
- hsa-miR-8485
- hsa-miR-362-3p
- hsa-miR-3941
- hsa-miR-603
- hsa-miR-648
- hsa-miR-342-3p
- hsa-miR-122b-5p
- hsa-miR-142-3p
- hsa-miR-551b-5p
- hsa-miR-329-3p
- hsa-miR-4797-5p
- hsa-miR-4424
- hsa-miR-5571-5p
- hsa-miR-484
- hsa-miR-138-1-3p
- hsa-miR-339-5p
- hsa-miR-877-3p
- hsa-miR-331-3p
- hsa-miR-22-3p

microRNA set: endoplasmic reticulum-plasma membrane tethering (GO:0061817)
